Organism: Homo sapiens
Source: DISEASES (Jensen lab), knowledge channel; confidence from 1 to 5

Genes annotated directly (2):
- HTR2A (5-hydroxytryptamine receptor 2A): confidence 5, MedlinePlus
- SLC6A4 (solute carrier family 6 member 4): confidence 5, MedlinePlus

Term: ICD10:F4
